# GOMF_NUCLEOTIDE_SUGAR_TRANSMEMBRANE_TRANSPORTER_ACTIVITY

Organism: Mus musculus
Source: MSigDB 2026.2.Mm, GO molecular function

nucleotide-sugar transmembrane transporter activity

Members (15):
Atp2a1 Slc35a1 Slc35a2 Slc35a3 Slc35a4 Slc35a5 Slc35b1 Slc35b4 Slc35c1 Slc35d1 Slc35d2 Slc35d3 Slc35e3 Slc35g3 Tmem241

Exact source: GO:0005338
